Organism: Mus musculus
Source: TFLink, small- and large-scale evidence (part 2 of 2)

Targets, continued:
Cacnb2, Ddx47, Mturn, Mcf2l, Wapl, Lipe, Kif1b, Rbl1, Wdr45b, Coq2, Cpeb1, Ydjc, Zfp729b, Hes1, Creb1, Nt5c, Rpusd2, Ddb1, Ptk2, Gulo, Fastkd3, Setd7, Gm10961, Cdh4, Mrpl21,
Msi2, Mxd4, Nfkb2, Rnf121, Elavl1, Zfp668, Irf1, Slc10a5, Afg1l, Fbxl7, Hps1, Arid3b, Smim33, Lrrc41, Ifrd2, Maea, Kcnj2, Hes2, Treh, Hspb1, Ginm1, Sh3bp1, Ostm1, Pak1ip1, Snrnp35,
Bpifa3, Slc26a11, Slmap, Tnfaip2, Gcdh, Ctnnb1, Fgfrl1, Foxk2, Pknox2, Hyls1, Chmp1a, Doc2b, Zfp628, Rab44, Fahd1, Rundc1, Ndor1, Nabp2, Srsf4, Zfp488, Pld2, Ube2d1, Tial1, Trp53inp2, Bckdk,
Rpsa, Ears2, Gucy1b1, Usp14, Fbxl14, Tmppe, Ctso, Cfap298, Lgr6, Grb2, Tmem98, Lmbr1l, Rbm19, Pctp, Ccdc171, Ptprr, 6820408C15Rik, Tgfbrap1, Sptan1, Rprd2, Ybey, Cpm, Shld2, Bcl2l11, Zmym4,
Lyar, D930020B18Rik, Sdcbp, Odad1, AY074887, Utp18, Usb1, Tex14, Vps45, Kifc2, Greb1, Zfp963, Ift25, Pno1, Sec24d, Cped1, 6430548M08Rik, Rnf103, Rab13, St18, Hnrnpf, Ing1, Atg12, Grn, Arc,
Smad4, Muc1, Ppp2r1b, Mex3c, Nrep, Patz1, Asb13, Gtse1, Parm1, Tulp1, Insr, Vsir, Nifk, Cux2, Rpl10a, Rfc4, Cldn34c1, H2bc3, Ptgds, Tuba4a, Mbd3, Wwc1, Bcas3, Nxph3, Lrp1b,
Arf1, Psmg2, Cpq, B4galt2, Col16a1, Uba3, Ipmk, Fubp3, Tiam1, Cep70, Gm5464, Abhd14b, Ptger4, Gsn, Mreg, Ppm1f, Numa1, Cimip5, Trim25, Rbm15b, Kxd1, Ankrd26, Nbeal2, Atic, Kcnd3,
Cript, Plcb4, Nrp2, Ccnl2, Hoxa3, Wdr95, Pi4k2b, Rwdd4a, Edc4, Phax, Slc49a3, Ttll10, Knop1, Wnk2, Nosip, Cd46, Slc66a1, Dnajc19, Mtrf1l, Tmt1a2, Mtrr, Prrc1, Nudt22, Borcs6, Pnkp,
Tmem242, Xndc1, Abr, Mroh1, Cacna1g, Nrtn, Serpine1, Pmp22, Suds3, Etfdh, Gstp1, Usp27x, Arhgef2, Wdr47, Tamm41, Cyp27a1, Ltbp4, Rhobtb1, Cdpf1, Ndufs8, Ccdc9b, Fndc3b, Haus3, Tirap, Eif4ebp1,
Ptpn22, Supt7l, Rnf166, Eps8l2, Nr2c1, Arhgap24, Atraid, Cntrl, Ston2, Foxred1, Slc25a22, Rps6ka6, Kif23, Spc25, Phyh, Qtman, Arf3, Taf15, Nufip1, Sf3a3, Ccdc63, 8030441M13Rik, Pdk3, Ptbp1, Rabep2,
Hps3, Tzmp1, Acp5, Crls1, Prelid3b, Lin7b, Ncapg2, Tmem60, Smco4, Znhit6, Rps6ka1, Zfp551, Smarcd2, Nfe2l1, Arhgap29, Sox6, Syf2, Slc1a5, Gm28047, Sema4g, Ube2d3, Dhrs7, Krtap9-20, Il17rc, Cnot12,
Tspan4, Cenph, Pcx, Pnliprp2, Fam131a, Rxrg, Tent5a, Ccin, Rpusd4, Stub1, Ca2, Zbtb4, Slco2b1, Mllt3, Tnnt1, Casp3, Srr, Atm, Fhl2, Eif5b, H2ac6, Bbs12, Hs3st3b1, Lingo2, Klf16,
Hdhd3, Plpp2, Ybx1, Klc2, Selenoh, Gas1, Stag1, Atp2a2, Rnf123, Dnajb6, Arid4a, Pick1, Lnx2, Cab39, Aida, Ssbp4, Cdc42ep4, Oma1, Brf2, Zbtb18, Nme4, Urgcp, Pgm2l1, Slc25a39, Inpp5j,
Riiad1, Xrra1, Csrp2, Pld3, Slc39a13, Lrrc9, Ibtk, Fabp5, Slf2, Rps6kc1, Smdt1, Mcm3ap, Nod2, Mmp23, Zfp202, Il3ra, Dtd1, Upp2, Snai2, Cdkn2a, Resf1, Arpc1a, Nkiras2, Ctbp1, Dnm2,
Chdh, Ppp1r8, Cdc42ep2, Arfgef3, Tyro3, Sgpl1, Med12l, Med27, Eif3b, Dnmt3a, Asxl2, Sobp, Nfatc2, Acot8, Ppp2r2a, Cep72, Col8a1, Sema6c, Atg3, Lamc3, Irf8, Rnft1, Mafk, Slc5a3, Zfand3,
Mien1, Abl1, Cdk6, Srpk1, Mrps5, Ccdc116, Cyp51, Iqch, Gpx4, Med10, R3hdm2, Cdh24, Slc7a4, Pnisr, Lpin3, Piezo1, Usp8, Primpol, Rbx1, Vps33a, Phykpl, Mars2, Opn3, Slc52a2, Arhgef9,
Prkacb, Gm42791, Yars1, Wdr59, Homez, Ift54, Runx2, Coq6, Tacc3, Rnf6, Zfp37, Lrrc40, Gm15737, Chsy1, Vcp, Rsad2, Trafd1, Acsl4, Tecpr1, Sar1b, Farp2, Pycr2, Arhgef19, Dpyd, Slc2a12,
Metrnl, Rbm42, Mapk1ip1l, Mafa, Plekhh2, Rb1cc1, Caprin1, Zfp382, Dnaja3, Zfp563, Dhx15, Gpt2, Serf1, Klc1, Cimip2c, Fbp2, Sdf2l1, Large2, Ablim2, Gm27029, Art5, Trpm8, Aftph, Atp13a1, Wscd2,
Slc25a34, Coq5, Lonrf1, Ralb, Cox17, Dixdc1, Myo1h, Miip, Snrk, Rassf7, Acap3, Mrps25, Mrpl34, Cx3cr1, Litaf, S100a3, Atxn7l2, Cabp2, Sh3bp2, Atf6b, Tmem39a, Tceanc2, Epb41, Trmt5, Rcan1,
Zbtb6, Zhx1, Fbxo27, Ascl1, Appl1, H2ac8, Ptp4a1, Kcnn2, Prss36, Nop16, Fbxo30, Tmem158, Tmem258, Lmo2, Entpd1, Atg4a, Sec14l5, Rhobtb2, Pkp2, Mapre1, A730071L15Rik, Kcnk13, B3glct, Kalrn, Coa5,
Pex3, Skap2, Brox, Cbr1b, Sack1h, Misp3, Nwd1, Rpl21, Hnf4a, Pcolce, Zfp11, Serpini1, Cux1, Tshz2, Sash1, Afg3l1, Cmpk1, Gnaz, Pnrc1, Atg101, Reep6, Acy1, Ptov1, Ndufaf8, Slpi,
Bri3bp, Hspb6, Epb42, Morc4, Stard13, Crkl, Pole4, Spata1, Arhgap12, Dock4, Cyren, Crnkl1, Trim3, Atg2a, Ap3b2, Snx19, Alg3, Kcnc2, Arl6ip5, Hdgf, Id1, Chd6, Pigq, Zfp341, Mlycd,
Kcnip1, Tor1b, Parp8, Cyp2j13, Taok2, Dzip1, Gzf1, Stim1, Kif3b, Cpb1, Cracd, U2af1, Copb2, Polr3gl, Pacs2, Kntc1, Lmntd1, Txlng, Actr5, Arl5b, Zdhhc6, Chst2, Gm20695, Pelp1, Sin3a,
Mcee, Idh1, Tmem191, Ubl3, Catsper2, Med11, Selenop, Rnf2, Tbl2, Cbx7, Epm2aip1, Ddrgk1, Stxbp5, Srebf2, Pithd1, Map3k1, Svil, Gm10549, Tmem179b, Brca1, Gpld1, Hsd17b4, Arl4a, Homer1, Rnf152,
Immp2l, Capn10, Pla2g15, Toe1, Ndufaf5, Nol12, Ankzf1, Hltf, Sptbn1, Reck, Sh3bgrl, Iqsec1, Fam117a, Lman1, Mogat1, Mef2a, Esr1, Ino80b, Krtcap3, Pced1a, Nhlrc2, Ptrh2, Nudt5, Psmd10, Nectin4,
H2az2, AA986860, Ercc4, Vcpkmt, Stx18, Hif1a, Ythdc1, Gdf6, Snai1, Dsg2, Smg9, Slc16a10, Vgll3, Ikbip, Pyroxd1, Nsun3, Nupr1, Ms4a5, Elac2, Septin3, Bspry, Tpd52l2, Kynu, Anxa6, Tti1,
Axdnd1, H2bc4, Tbc1d1, Zfp69, Lamc1, Carmil1, Mitd1, Acer3, Dact3, Col3a1, Abtb1, Uggt1, Atxn7, Xpo6, Rtn3, Psmc3ip, Gm10699, Commd2, Defb28, Ddx21, Fxyd3, Thoc1, Fzr1, Git1, Cep78,
Tafa3, Rragd, Ccdc102a, Clptm1l, Rhno1, 2010109A12Rik, Zfp715, Drap1, Flrt3, Abhd8, Npepl1, B3gnt9, Cggbp1, Lrmda, Marchf5, Esrp2, Sgsm3, Xntrpc, Sirt4, Tm9sf1, Rplp2, Far1, Itgb1, Prpf40b, Tmem256,
Gnl3, Mrto4, Gata2, Fpgt, Mbnl1, Tpp2, Phf21a, Synj1, Muc2, Akap10, Gm9955, Cpsf3, Alkbh7, Kank4, Tnfaip6, Gm21985, Exoc4, Pgf, Zfp513, H2bc7, Zfp354b, Slc25a25, 2410002F23Rik, Adi1, Dhx40,
Fv1, Elovl2, Dhtkd1, Cables1, Frmd4b, Capn1, Commd3, Trib1, Psmb9, Rph3al, Sdr9c7, Tsga10ip, Ccl2, Psme1, Psme4, Pgls, Fam162a, Cyth3, Slc26a2, Mrps16, Anks1, Gle1, Olfml2a, Tcf12, Dab2,
Dnajc8, Rps27l, Srp14, Nphs2, Nsd3, Pcsk2, Khnyn, Utp23, Pacc1, Pla1a, Tnip2, Epb41l2, Smim1, Zfp120, Taf5l, Mis12, Camk2g, Abhd10, Mtnr1a, Gm527, Btbd10, Apaf1, Pax6, Zfp652, Ap4e1,
Rnls, Gss, Arvcf, Plekhh3, Pxdn, Rgs9, Urb2, Sowahc, Tmem135, Mical2, Polr2f, Crybg1, Adam15, Med15, Ndufs6, Niban2, Hilpda, Gpank1, Slc5a11, Pomgnt2, Eif4enif1, Ykt6, Adamts14, Epor, Trim47,
Amdhd2, Ccdc157, Eno2, Lyrm1, Cers2, Esrrg, Nop9, Ptprs, Ankrd46, Sgtb, Lancl1, Eaf2, Pabpc4l, Zyg11b, Dcxr, Pcsk4, Macrod2, Ncaph2, Hadha, Prpf8, Adss1, Coro7, Rpl19, Trappc3l, Prickle2,
Ppm1a, Tdrd1, Mdh2, Snx21, Bcl7a, Rps6ka2, Borcs8, Dnajc1, Ano6, Osbpl7, Slc2a6, Smad5, Slc2a5, Ptpn3, Tmc6, Calca, Ereg, Fam219b, Tsacc, Nbeal1, Tmem165, Bmf, Prrg2, Sec22b, Rab35,
Upf3b, Hfe, Ddx56, Shpk, Ppp4r3b, Elovl5, Nat9, Fgf18, Ipo8, Slc15a1, Edem2, Agps, Taf6l, Slc35g1, Nrm, B4galt5, Tubd1, Gm973, Aig1, Rab34, Med13, Nav2, Foxp1, Slc7a11, Ubc,
Sfxn3, Snrpa1, Tex9, Clca3a1, Rusf1, Slc30a1, Rela, Podxl2, Incenp, Pet100, Pmpca, Itpr3, Mfap3, Rsad1, Ccnt1, Cdc7, Tnfaip1, Smtn, Insrr, Pcnx3, Mapre3, Zfp706, Bcl2l12, Rfx8, Tet3,
Exoc8, Ssbp3, Cald1, Camsap2, Emilin1, Pah, Pold3, Ppp1r13l, Brms1, Etv5, Ankrd13c, Serinc2, Mmab, Elmo2, Tnni1, Pakap, Trmt6, Npat, Ddx10, Rnf41, Cdc25b, Sec23b, Sub1, Thnsl1, Pals2,
Fhod3, Chmp3, Or2t47, Ppp2r5b, Asph, Foxd2, Ghr, Fez1, Tpr, Enc1, Tmem82, Rras2, Tgfb3, Fgd6, Hspg2, Ythdf3, BC029722, Stard3, Cdc73, Fbxo6, 2810021J22Rik, Mapk7, Mlxipl, Zfyve26, Psme2,
Atp6ap2, Cuta, Bche, Taf4, Frs3, Morn2, Supt5, Calm3, Zfhx3, Hdac5, Rragc, Cdcp1, Cttn, Satb1, Abhd4, Atf7ip, Chst11, Nudt3, Fhdc1, Birc3, Lmo4, Nckap5, Slc18a3, Gask1a, Fstl1,
Spag5, Ggta1, E2f7, Cops6, Sstr1, Gja4, Zng1, Gng8, Trap1, Cth, Lrrc42, Use1, Shroom3, Ncan, Pik3cb, Palm3, Ctnna2, Rpp25l, Ankrd37, Cep68, Tubgcp4, Mtm1, Ndufs7, Abca1, Ccdc186,
Stk33, Sgsh, Fbxl5, Elp2, Krt80, Cnnm2, Lrfn2, Ppp2r2b, Ppp1r3e, Mtnap1, Hs6st3, Glb1l2, Prdm1, Plce1, Dtx1, Gabarap, Tbcd, Dmxl1, Sack1d, Fbln1, Adar, Shisa5, Psmb2, B3galt5, Plekhg3,
Ahsa2, Cic, Snx29, Mlph, C1rl, Rxra, Slc25a26, Rab5if, Rap1b, Kbtbd3, Mctp1, Rims4, Pals1, Bicd1, Tmc8, Ctu2, Lrrc1, Cd24a, Zfp800, Rpl23, Gcfc2, Dll3, Parl, Sema3c, Ano7,
Adck2, Vasn, Tbc1d9, Myrip, Hivep2, Hk2, Spsb4, Mideas, Psma4, Amt, Lrrc59, Zfp553, Pmvk, Zfp672, Dzank1, Zfp507, Ulk4, Epc1, Capn2, Gm10717, Rbfox2, Ggps1, Creb3l1, Alcam, Gm20431,
Rngtt, Neto1, Mmd, Mphosph9, Hist1h2ap, Socs2, Slc16a5, Pafah2, Ada, Hectd1, Best1, Nit1, Sco1, Syt15, Zbtb25, Fkbp1a, Ddx19a, Lpcat3, G6pc3, P3h1, Actn4, Poli, Srsf2, Dgcr6, Zfyve27,
1700018B08Rik, Ralbp1, Patl1, Cpa2, Clcn3, Hlcs, Sfxn5, Muc3a, Fpgs, Cdk19, Hmga1, Gfod2, A930003A15Rik, Amd1, Nek4, Ndufv2, P2rx6, 3110001I22Rik, Slc2a10, Nr2c2, Slc2a13, Macrod1, Rhbdf2, Cnot2, Elmod2,
Knstrn, 4933406P04Rik, Proser3, Lemd3, Kcp, Hmgcl, Gm26938, Ier3, Triqk, Camta1, Bco1, Chd3, Duoxa1, Azin1, Thrap3, Adprm, Pbx3, Mtus1, Pet117, Birc5, Prmt2, Blmh, Pdxp, Lancl2, Cenpv,
Gpr137, Mypop, Ccne2, Bckdhb, Adcyap1r1, Pimreg, Mief2, Ascc2, Hacl1, Commd5, Akap7, Ndrg1, Fchsd2, Lrig2, Siae, Unc119, Teddm2, Dennd1a, Susd6, Ctdspl, Krtap5-1, Rft1, Dnajc4, Gmppb, Smim24,
Anpep, Zfp710, Ogg1, Ppil4, Apmap, Aanat, Pard6b, Ttpal, Ppcs, Gpsm1, Pfdn2, Fosb, Rrp7a, Mbp, Zfp346, Gpr107, Rpl36a, Wdr90, Glis3, Gm11168, Ifi27, Zfand2a, Gjb4, Rasa4, Tmem219,
Fbxo8, Wbp1, Wnk4, Kat2a, Nsmaf, Jade1, Lyplal1, Erln, Nphs1, Polr1g, Csf1, Pink1, Abhd3, Itga2, Fuom, Ubl5, Spns2, Rmc1, Sec24a, Slc12a6, Lars1, Oxsm, Cotl1, Chid1, Dnaaf5,
Rgs9bp, Taf12, Bltp1, Tmem178b, Ccni, Erich2, Timm23, Ogfr, Abcb8, Atp7a, Aldh4a1, Rps6kb2, Shoc2, Xtbd1, Prkcb, Cbx5, Tctn3, Itfg2, Pigs, Gramd1b, Surf2, Lrrk1, Alb, Zfp655, Nup35,
Ypel1, Zfp282, Ado, Acvr1, Ercc1, Atoh8, Gatd1, Sfr1, Mtfr1, Miga2, Orai1, Lamtor2, Lrrc24, Snx15, Adgra3, Tbcc, Slc44a2, Dlgap4, Vwa8, Rrm2b, Zfp68, Haghl, Eif4e, Frmpd1, Cox10,
Cntnap1, Efhc1, Cnbp, Fech, Csnk1d, 2610318N02Rik, Nme1, Simc1, C1qtnf1, Pcdh10, Tmem131l, Cdhr2, Stk40, Pagr1b, Cnot7, Pask, Plekhm1, Pla2g2c, Tlcd2, Acad10, Rasgrp3, Usp1, Sema3g, Atp5mc2, Upb1,
Mrc2, Slc38a9, Fkbp5, Fut1, Zfp866, Fyb2, Cryl1, Cyp20a1, Plcl2, Setd5, Sult2b1, Lzts3, Szt2, Asb7, Klf15, Lsm2, Sqstm1, Cenpm, Il10rb, Nr4a3, Terf1, Limk2, Scap, Podxl, Cacng7,
Ppp3ca, Gga2, Pja2, Gm10153, Mbtd1, Sgk2, Fam20a, Hoxb6, Tatdn2, Shisa4, Cmas, Mettl1, Tbl1xr1, Pde4dip, Prpsap1, Vav2, Abcc4, Ing2, D17H6S53E, Pear1, Mat2b, Ddx27, Zcchc8, Tor3a, Qser1,
Lmna, Cabin1, Eny2, Vwa3b, Ca11, Zfp661, Slc46a1, Fbxl13, Rab27b, Vps8, Lipg, Enpp4, Ctbp2, Zfp688, Mthfsd, Cadps2, H2ac22, Ank1, Ap1b1, Parp3, Gpr146, Fgfr1, Thsd1, Epha6, Ptpn23,
Pspc1, Trim59, Esf1, Srm, Cyb5b, Slc22a4, Vegfd, Dynll1, Atg9a, Cnbd2, Rab2b, Abcb9, Llph, Prr14l, Vmp1, Stx17, Ypel3, Sgpp2, Snap47, Smim5, Cdk9, Kdm1b, Cdk4, B9d1, Sir2l1,
Fam187b, Cdr2l, Pdlim2, Them4, Cpeb3, Rit1, Ciao1, Ipo4, Ncbp2, Ptpn21, Stk36, Pgap6, Etv4, Erbb3, Slc29a2, Gm43552, Syngr4, Elf4, Gnpda1, Ndufv1, Mlh1, Ankrd24, Vezf1, Nans, Ebpl,
Grid2ip, Tcta, Foxo4, Armc10, Elmo3, Zscan25, Nubp1, Cdkn2c, Cdt1, Smg5, Msh3, Vkorc1, Fam90a1b, Rhbdd3, Adm, Zc3h7a, Ccno, Spin1, Retreg2, Vldlr, Gtf2h5, Slc17a5, Acsl6, Lats2, Polr2k,
Hmox1, Cutc, Mrpl33, Zfp954, Amotl2, Large1, L3mbtl2, Id2, Tedc2, Hmgb1, Med17, Lefty1, Psat1, Odf2l, Dbt, Il6, Hddc3, Mau2, Coxfa4, Dennd3, Adnp, Tanc1, Ppie, Ccne1, Kmt5a,
Thrb, Cd276, Cct3, Emc6, Il17d, Abcc10, Zfp593, Cd63, Pnma8b, Misfa, Arrb1, Gipr, Pabpc1l, Emx2, Cul1, Gprc5c, Rpl35, Adamtsl2, Brca2, Lhpp, Atp5f1e, Usp43, Niban1, Ska1, Ccdc134,
Klhdc8b, Atp6v0a1, Gstz1, Fbn1, Irf2bp1, Pusl1, Anxa5, Amotl1, Dysf, Atad1, Aldoa, Lasp1, Dnajc14, Slc7a7, Dstyk, Izumo4, Tmed3, Cpt1a, Lrp2bp, Acot1, Rap1gds1, Bmpr1b, Cdip1, Sugp2, Map3k6,
Ccnq, Flii, Slx4ip, Grhl3, Tpm1, Anapc16, Mtmr10, Rbck1, Zbtb7c, Alox5, Nap1l1, Entpd7, Mex3d, Timp2, Sema6a, Ikzf5, S100a4, Bri3, Naa10, Pogk, Riox2, Mrps7, Cnot10, Rnd3, Zbtb1,
Hspb2, Rrbp1, Fut4, Wdr26, Tmem221, Eif3a, Rbl2, Kctd3, Bcs1l, Themis2, Nin, Insl6, Rhd, Specc1, Ankhd1, Safb, Apol7a, Zfp558, Capsl, Celsr3, Smg1, Ascc1, Slirp, Tent5c, Zfp944,
Bccip, Gcc1, Lyset, Arhgap22, Hnrnpl, Bmp7, Dcun1d4, Fam110a, Helq, Ass1, Dcst1, Mat1a, Atp11c, Fgd3, Rbpms2, Spag9, St6galnac4, Rad51c, Trmt10b, Nexn, Galnt9, Drc2, Adcy7, Pepd, Isoc1,
Adam10, Pdzd7, Maskbp3, Cetn4, Med9, Vapa, Tpst2, Rapgefl1, Stard5, Enkur, Gtpbp3, Rpl3, Ovol1, Slc38a2, Fxyd6, Irak2, Sidt1, Ropn1l, Rreb1, Npc2, Brd4, Syngap1, Upf3a, Atpaf1, Spata6l,
Kbtbd12, Kcnq1, Vma21, Slc25a53, Ppic, Tc2n, Adam19, Kat14, Jmjd4, Osbpl9, Chac1, Ttk, Nol3, Gm11175, Med8, Shox2, Slc31a2, Nktr, Tgfbr1, Myzap, Slc9a1, Tubb6, Lrrfip2, Bet1, Ppp2r3d,
Ppp2r5c, Fyttd1, Rrm2, Tgif1, Napepld, Klf13, Gm21981, Mrpl12, Dmpk, Ifngr1, Hdac11, Erfe, Timm10b, Smyd4, Fbxo43, Cyfip2, Mpdu1, Fancc, Emc3, Pfkfb2, Ldaf1, Slc37a2, Rasa1, Rnmt, Trpv1,
Sox9, Ppp1r9a, Rdh13, Mphosph10, Cgrrf1, Slc5a6, Pcdhgc4, Ndufa13, Nop14, Tent4a, Arhgap4, Trip4, Arhgef10l, Vcan, Hps5, Gmip, Aldh9a1, Cdc20b, B3gnt5, Tmem63a, Vdr, Nod1, Cfap210, Haus8, Nxn,
Itgal, Stc2, Cln8, Rtn4, Txnip, Asb4, Dglucy, Zfp938, Pdcd4, Calm2, Terf2, Ptma, Caml, Plekha1, Metap1d, Mia3, Maml3, Amz2, Etl4, Tlcd3a, Itgb4, Ehf, Ube2i, Kctd21, Bloc1s3,
Cdc6, Ccdc149, Upk3bl, Pierce2, Leng8, Acox3, Med7, Garem2, Por, Polr1d, Zfp667, Nfia, Hmgn2, Usp53, Zmynd8, Phactr2, Qsox1, Idua, Brd1, BC034090, Fam174c, Myh14, Tmem126b, Stat5a, Mbd4,
Pym1, Prokr1, Cyp2s1, Zbtb7a, Galnt15, Mad2l1, Zranb3, Tmem8b, Sptssb, Rab30, Slc22a23, Proca1, Mdh1, Tada3, Usp49, Rgs6, Arhgap27, Kansl2, Lysmd4, Ccdc73, Mecom, Zbtb34, Mid1, Jmjd8, Fbxw7,
Sertad1, Sbk1, Arl4c, Atxn7l3, Bicdl2, Ube2g1, Stx6, Nek1, Fzd1, Klf10, Hecw2, Rbm39, Elavl2, Spata20, Stx5a, Etnk2, Echdc2, Ccdc69, Gm21974, Ano10, Gm29427, Arfgef1, Pomt2, Senp7, Micall1,
F2r, Isl1, Gse1, Txndc9, Gramd2b, Pfdn4, Tbx5, Lrriq3, Prkcz, Stam2, Cdadc1, Cfap52, Ly6g6d, Ccdc66, Mymx, Cdc123, Tbr1, Arl5c, Pgp, Zfp663, Lnpep, Unc93b1, Anapc13, Ptp4a3, Lgals12,
Nbr1, Hsf2, Atosb, Susd2, Gm4553, Clta, Strap, Slc38a3, Homer2, Sowaha, Tank, Galns, Phf10, Fam110b, Zfp597, Rspry1, Yrdc, Lrrc8b, Arhgef37, Hapln1, Imp4, Pard3, Higd2a, Dnhd1, Ankef1,
Gng7, Map4k5, Il16, Ppp6r1, Pik3r2, Akr1b1, Fam222b, Six1, Epb41l4b, Syde2, Slc60a2a, Cnih4, Deup1, Swsap1, Mon1a, Ficd, Cdk2ap2, Cln5, Czib, Tmem203, Mars1, Slc61a1, Mks1, Ppm1k, Tmem217,
Rtkn, Sc5d, Ajm1, Synpo, Cep76, Kiz, C1qtnf2, Creg1, Stx1a, Mrps22, Slc39a14, Ltb4r2, Rcl1, Fbxw17, Zbtb26, Sgms2, Myc, Wdpcp, Ppt2, Dock9, Dusp26, Parn, Mfap1b, Stox2, Serac1,
Strn3, Spcs2, Lzts2, Slc35f1, Mtg2, Arid4b, Mras, Ccdc141, Pcmtd1, Qtrt1, Slc17a4, Fuz, Pias2, Aldh1l2, Angptl2, Capn5, Cby1, Actl6a, Cdc42bpa, Zfp638, Nup42, Arhgap44, St6galnac2, Tubgcp6, Immp1l,
Thap1, Dvl3, Sdha, Bad, Ap3m1, Cog1, Ctps2, Eps8, Vamp8, Trappc6a, Yme1l1, Ttc39c, Mob3a, Clcn7, Ugp2, Cdc42ep3, Tmem65, Ptprj, Sec14l4, Ptpn6, Rnf39, St8sia5, Aspscr1, Zbtb12, Slc35a5,
Agap3, Ncald, Tcf7l2, Maf, Shmt1, Yipf3, Tmub1, Zswim3, Elovl7, Zfp106, Mrpl14, Inha, Abhd14a, Slc66a2, Clu, Arnt, Sergef

Transcription factor: Bhlha15 (basic helix-loop-helix family, member a15)
